# O-fucosylpeptide 3-beta-glucosyltransferase activity

Organism: Mus musculus
Source: Gene Ontology annotations
Aspect: molecular function
Evidence codes: IEA electronic annotation; ISO sequence orthology; ISS sequence or structural similarity

Catalysis of the transfer of a alpha-D-glucose residue from UDP-alpha-D-glucose to the fucose residue of a fucosylated protein acceptor.

Genes annotated directly (1):
- B3glct (beta-3-glucosyltransferase): enables, ISS; IEA; ISO

Identifier: GO:0160265
Parent terms: is a UDP-glucosyltransferase activity
